GO term: oxaloacetate transport
Species: Arabidopsis thaliana
Database: Gene Ontology annotations
Description: The directed movement of oxaloacetate, the anion of oxobutanedioic acid, into, out of or within a cell, or between cells, by means of some agent such as a transporter or pore.
Identifier: GO:0015729
Parent terms: is a C4-dicarboxylate transport
Child terms with annotated genes: oxaloacetate(2-) transmembrane transport (6)
Aspect: biological process
Evidence codes: IBA biological aspect of ancestor; IDA direct assay

Genes annotated directly (5):
- DIC2 (dicarboxylate carrier 2): involved in, IBA
- DiT1 (dicarboxylate transporter 1): involved in, IDA PMID:12154133
- DIT2.1 (dicarboxylate transport 2.1): involved in, IDA PMID:12154133
- UCP5 (uncoupling protein 5): involved in, IBA
- DIC3 (dicarboxylate carrier 3): involved in, IBA

Further genes annotated to more specific terms (1):
DiT2.2
